UBE4A (Homo sapiens): relations recorded in curated interaction databases

UBE4A interacts with ACTR1A (BioGRID) [PMID 35831314]; ATP1B3 (BioGRID) [PMID 33961781]; B4GALT3 (IntAct/BioGRID) [PMID 26186194, 28514442, 33961781]; BIRC3 (BioGRID) [PMID 30948266]; BMP7 (BioGRID) [PMID 30663414]; C19orf38 (BioGRID) [PMID 33961781]; C1orf210 (BioGRID) [PMID 33961781]; C3orf18 (BioGRID) [PMID 33961781]; C3orf52 (BioGRID) [PMID 33961781]; C6orf62 (BioGRID) [PMID 33961781]; C9orf78 (BioGRID) [PMID 35241646]; CANX (IntAct/BioGRID) [PMID 29568061]; CASP6 (BioGRID) [PMID 11802788]; CBX7 (IntAct/BioGRID) [PMID 21282530]; CD70 (IntAct/BioGRID) [PMID 28514442, 33961781]; CFTR (IntAct) [PMID 36012204]; CHD4 (BioGRID) [PMID 35831314]; CHRNA1 (BioGRID) [PMID 33961781]; CLIC6 (IntAct) [PMID 35914814]; COPS5 (BioGRID) [PMID 31950832]; CUL5 (BioGRID) [PMID 31253590]; CWC25 (IntAct/BioGRID) [PMID 30021884]; DCTN2 (BioGRID) [PMID 35831314]; DISC1 (IntAct) [PMID 31413325]; DNAJC1 (BioGRID) [PMID 33957083].
UBE4A interacts with EDEM1 (BioGRID) [PMID 32423001]; EFNB1 (BioGRID) [PMID 33961781]; ELAVL1 (BioGRID) [PMID 19322201]; EPHA2 (BioGRID) [PMID 24457997]; ESR2 (BioGRID) [PMID 29509190]; FAM234A (BioGRID) [PMID 33961781]; FAM3C (BioGRID) [PMID 27862841]; FGFR2 (IntAct/BioGRID) [PMID 28514442, 33961781]; FOXB1 (IntAct/BioGRID) [PMID 25609649]; FOXI2 (IntAct/BioGRID) [PMID 25609649]; FOXL1 (IntAct/BioGRID) [PMID 25609649]; FOXL2 (IntAct/BioGRID) [PMID 25609649]; FOXQ1 (IntAct/BioGRID) [PMID 25609649]; GPR17 (BioGRID) [PMID 33961781]; GYPA (BioGRID) [PMID 33961781]; GYPB (IntAct/BioGRID) [PMID 28514442, 33961781]; GZMB (BioGRID/HPRD) [PMID 11802788]; H2AX (BioGRID) [PMID 29499138]; HNRNPU (BioGRID) [PMID 35831314]; IL9R (BioGRID) [PMID 26186194]; IP6K1 (IntAct/BioGRID) [PMID 32296183, 33961781]; KCNA2 (BioGRID) [PMID 33961781]; KCNJ2 (BioGRID) [PMID 29549164]; KCNMB3 (BioGRID) [PMID 33961781]; KIR2DL1 (BioGRID) [PMID 33961781].
UBE4A interacts with LRRC25 (BioGRID) [PMID 33961781]; LRRK2 (IntAct) [PMID 31046837]; LRRTM1 (IntAct/BioGRID) [PMID 28514442, 33961781]; MAVS (IntAct/BioGRID) [PMID 21903422]; MDM2 (BioGRID) [PMID 35136024]; MTA1 (BioGRID) [PMID 28861931]; NTRK1 (BioGRID) [PMID 25921289]; OTULINL (BioGRID) [PMID 31056421]; P2RY6 (IntAct/BioGRID) [PMID 30833792]; PARP16 (IntAct/BioGRID) [PMID 26186194, 28514442, 33961781]; PCBP1 (BioGRID) [PMID 28963376]; PPP4R3A (BioGRID) [PMID 35831314]; PRAMEF9 (BioGRID) [PMID 33961781]; PRDM1 (IntAct/BioGRID) [PMID 28514442, 33961781]; PRKCSH (BioGRID) [PMID 35831314]; PTP4A3 (IntAct/BioGRID) [PMID 17353931]; PTPN1 (BioGRID) [PMID 32877691]; PTTG1 (BioGRID) [PMID 15611659]; RNF4 (BioGRID) [PMID 29180619]; RSAD2 (BioGRID) [PMID 31812350]; SEC61B (BioGRID) [PMID 34079125, 35271311]; SELENOS (IntAct/BioGRID) [PMID 22119785]; SEMA4C (BioGRID) [PMID 33961781]; SH2D3C (IntAct/BioGRID) [PMID 31980649]; SIGLECL1 (IntAct/BioGRID) [PMID 28514442, 33961781].
UBE4A interacts with SLA (BioGRID) [PMID 24457997]; SMAD4 (BioGRID) [PMID 31932471]; SMC4 (BioGRID) [PMID 35831314]; SPSB4 (BioGRID) [PMID 33961781]; ST7 (BioGRID) [PMID 29395067]; SV2C (IntAct/BioGRID) [PMID 28514442, 33961781]; TAF1 (BIND) [PMID 12808131]; TMEM134 (BioGRID) [PMID 33961781]; TP53 (BioGRID) [PMID 35136024]; TP53BP1 (BioGRID) [PMID 29499138]; TRIM67 (BioGRID) [PMID 36215168]; TTYH1 (BioGRID) [PMID 33961781]; UBE2D1 (IntAct/BioGRID) [PMID 19690564]; UBE2D2 (IntAct/BioGRID) [PMID 19690564]; UBE2D3 (IntAct/BioGRID) [PMID 15611659, 19690564]; UBE2D4 (IntAct/BioGRID) [PMID 19690564]; UBQLN2 (BioGRID) [PMID 33277362]; UBXN4 (IntAct/BioGRID) [PMID 22119785, 26186194, 26389662, 28514442, 33961781]; VAPB (BioGRID) [PMID 26186194]; VCP (BioGRID/HPRD) [PMID 15189447, 29540532, 35271311]; VIRMA (BioGRID) [PMID 29507755]; VSIG1 (IntAct/BioGRID) [PMID 28514442, 33961781]; WDHD1 (BioGRID) [PMID 35831314]; ZDHHC12 (BioGRID) [PMID 33961781].